GO term: negative regulation of protein processing
Species: Sus scrofa
Database: Gene Ontology annotations
Description: Any process that decreases the rate, frequency or extent of protein maturation by peptide bond cleavage.
Identifier: GO:0010955
Synonyms: negative regulation of protein maturation by peptide bond cleavage
Parent terms: is a negative regulation of proteolysis; is a regulation of protein processing; is a negative regulation of protein maturation
Regulates: negatively regulates protein processing
Child terms with annotated genes: negative regulation of plasminogen activation (4)
Aspect: biological process
Evidence codes: IEA electronic annotation

Genes annotated directly: involved in, IEA (5):
- ACP4 (acid phosphatase 4)
- CHAC1 (ChaC glutathione specific gamma-glutamylcyclotransferase 1)
- GAS1 (growth arrest specific 1)
- LRRK2 (leucine rich repeat kinase 2)
- TMEM98 (transmembrane protein 98)

Further genes annotated to more specific terms (4):
SERPINE2 THBS1 SERPINE1 CTSZ
